Insulin Resistance
Homo sapiens, Harmonizome dataset HuGE Navigator Gene-Phenotype Associations

Increased resistance towards insulin, that is, diminished effectiveness of insulin in reducing blood glucose levels. (Human Phenotype Ontology, HP_0000855)

Set type: phenotype
Association: gene-phenotype associations by automated GWAS curation
Measurement: genetic association by text-mining

Genes (487):
ABCA1, ABCA7, ABCB11, ABCB4, ABCC6, ABCC8, ABCG5, ABCG8, ABHD5, ACACB, ACAD10, ACE, ACMSD, ACP1, ACSL1, ADAM17, ADAMTS9, ADIPOQ, ADIPOR1, ADIPOR2, ADRA2A, ADRB1, ADRB2, ADRB3, AGER,
AGMO, AGT, AGTR1, AHSG, AKT1, AKT2, ALDH1L1, ALMS1, AMPD1, ANGPTL3, ANK1, ANKRD55, APOA1, APOA2, APOA5, APOB, APOC3, APOC4, APOD, APOE, APOF, APOL1, APPL1, AR, ARAP1,
ARHGEF11, ASIC3, ATF4, ATM, ATP10A, BACE1, BBS1, BBS10, BCAR1, BCL11A, BDKRB2, BDNF, BGLAP, BHMT, BMP7, BMPR1A, BMPR2, CACNA1D, CACNA1E, CAMK1D, CAPN10, CARTPT, CASR, CAT, CAV1,
CBL, CBR3, CCL2, CCND1, CCNL1, CD36, CDC123, CDH13, CDKAL1, CDKN2A, CDKN2B, CEBPA, CETP, CFTR, CHI3L1, CIDEC, CILP2, CLIP2, CLOCK, CLU, CNR1, CNR2, COBLL1, COL1A1, COMT,
COX10, COX5B, COX7A1, CPS1, CPT1A, CPT1B, CPT2, CRP, CRY1, CRY2, CST1, CTLA4, CTSD, CUBN, CYBA, CYP11B2, CYP17A1, CYP19A1, CYP1A2, CYP21A2, CYP27A1, CYP2D6, CYP2J2, CYP2R1, CYP4A11,
CYP7A1, DBP, DCN, DDAH1, DDAH2, DENND1A, DGAT2, DGKB, DIO2, DNAJC11, EDN1, ELOVL6, ENPP1, EPHX1, EPHX2, ESR1, ESR2, EXO1, F13A1, F2, F5, F7, FAAH, FABP1, FABP2,
FABP3, FABP4, FADS1, FAIM2, FAS, FASLG, FASN, FBN3, FEM1A, FEM1B, FEM1C, FFAR1, FNDC5, FOS, FOXA2, FOXC2, FOXO3, FTO, G6PC1, G6PC2, GAD2, GCG, GCGR, GCK, GCKR,
GFPT1, GHR, GHRHR, GHRL, GIPR, GLIS3, GNAI2, GNAQ, GNAS, GNB3, GNPDA2, GNRHR, GP2, GPAT4, GPBAR1, GPX1, GPX3, GRB14, GSTK1, GSTM1, GSTP1, GSTT1, GYS1, H6PD, HFE,
HHEX, HLA-DQA1, HLA-DQB1, HLA-DRB1, HMG20A, HMGA1, HMGA2, HNF1A, HNF1B, HNF4A, HSD11B1, HSD11B2, HSD17B1, HTT, ICAM1, IDE, IFNL3, IFNLR1, IGF1, IGF1R, IGF2, IGF2BP1, IGF2BP2, IGF2R, IGFBP3,
IL10, IL18, IL1B, IL1RN, IL38, IL6, IL6R, INPP1, INPPL1, INS, INSIG2, INSR, IRS1, IRS2, ITGB3, ITGB6, ITPA, JAK2, JAZF1, JUN, KCNA3, KCNB1, KCNJ11, KCNJ15, KCNJ5,
KCNQ1, KCTD15, KDSR, KL, KLF11, KLF14, KLF6, KLF9, KLHL42, KSR2, LCAT, LEKR1, LEP, LEPR, LHCGR, LIPC, LIPE, LIPG, LMNA, LOC157273, LPIN1, LPL, LRP1B, LRRFIP1, LTA,
LYPLAL1, MAF, MAP3K5, MAP4K4, MBL2, MC3R, MC4R, MCHR1, MEF2A, MEN1, MEP1A, MGAT1, MIF, MIF-AS1, MLXIPL, MOK, MT-ND1, MT-ND3, MT-ND4, MT-ND5, MT-TE, MT-TI, MT-TL1, MT-TL2, MT-TQ,
MTCH2, MTERF2, MTFP1, MTHFR, MTMR9, MTNR1A, MTNR1B, MTOR, MTR, MTTP, NAMPT, NAXE, NCAN, NEGR1, NFKBIA, NLRP3, NOS1AP, NOS3, NOTCH2, NPC1, NPC1L1, NPPA, NPPB, NPS, NPY,
NR1H2, NR1H3, NR1H4, NR2F2, NR3C1, NR4A1, NR4A2, NR4A3, NR5A1, NRXN3, OGG1, OLR1, OPRM1, OR2F2, PARL, PAX4, PAX6, PBX4, PCK1, PCLO, PCSK1, PCSK2, PCSK9, PDE3B, PDK1,
PDZK1, PHGDH, PIK3CA, PIK3CB, PIK3CG, PIK3R1, PKN2, PLAU, PLIN1, PLTP, PMPCA, PNPLA1, PNPLA2, PNPLA3, PNPLA4, PNPLA5, PON1, PON2, PON3, PPARA, PPARD, PPARG, PPARGC1A, PPP1R3A, PPP1R3B,
PPP2R2C, PRKAA2, PRKAG2, PROCR, PSMD3, PTEN, PTER, PTH, PTK2B, PTPN1, PTPN22, PTPRD, PTPRF, QPCTL, RAB3GAP1, RBMS1, RBP4, RETN, RPS6KA1, RPS6KA2, RPS6KB1, RPS6KB2, RXRA, RXRG, SAA1,
SAA4, SCARB1, SCG5, SELE, SELENOP, SELL, SELP, SERPINA12, SERPINE1, SERPINF1, SFTPD, SGTA, SH2B1, SHBG, SIRT1, SLC22A1, SLC22A2, SLC27A5, SLC2A10, SLC2A2, SLC2A4, SLC2A4RG, SLC30A10, SLC30A8, SLC35G5,
SLC6A12, SMARCAD1, SOCS1, SOCS3, SOCS7, SOD1, SOD2, SOD3, SORBS1, SPINK1, SPRY2, SREBF1, SREBF2, SRR, SSTR2, STAT3, STEAP4, STK11, SUMO4, SURF1, TBC1D4, TCF7L2, TENM4, TFAM, TFAP2B,
TFRC, TGFB1, TH, THADA, THRA, TIMD4, TLE1, TLR2, TLR4, TMEM163, TMEM18, TNF, TNFRSF1B, TRIB1, TRIB3, TRPM2, TRPM3, TSC1, TSC2, TSHR, TSPAN8, UCP1, UCP2, UCP3, UGT2B15,
UGT2B17, USF1, UTS2, UTS2R, VCAM1, VDR, VEGFA, WFS1, WWOX, XKR6, ZMIZ1, ZNF568
